# regulation of single-species biofilm formation in or on host organism

Organism: Candida albicans SC5314
Source: Gene Ontology annotations
Aspect: biological process
Evidence codes: IMP mutant phenotype

Any process that modulates the frequency, rate or extent of single-species biofilm formation in or on host organism.

Genes annotated directly (1):
- BCR1 (transcription factor BCR1): acts upstream of or within, IMP PMID:21283544

Identifier: GO:1900228
Parent terms: is a regulation of biological process involved in symbiotic interaction; is a regulation of single-species biofilm formation
Regulates: regulates single-species biofilm formation in or on host organism
